GO term: negative regulation of cation transmembrane transport
Species: Canis lupus familiaris
Database: Gene Ontology annotations
Description: Any process that stops, prevents or reduces the frequency, rate or extent of cation transmembrane transport.
Identifier: GO:1904063
Synonyms: down regulation of cation transmembrane transport; down-regulation of cation transmembrane transport; downregulation of cation transmembrane transport
Parent terms: is a negative regulation of monoatomic ion transmembrane transport; is a regulation of monoatomic cation transmembrane transport
Regulates: negatively regulates monoatomic cation transmembrane transport
Child terms with annotated genes: negative regulation of iron ion transmembrane transport (2); negative regulation of zinc ion transmembrane transport (1); negative regulation of potassium ion transmembrane transport (6); negative regulation of sodium ion transmembrane transport (4); negative regulation of calcium ion transmembrane transport (6)
Aspect: biological process
Evidence codes: IEA electronic annotation

Genes annotated directly (1):
- MMP9 (matrix metallopeptidase 9): involved in, IEA

Further genes annotated to more specific terms (18):
- CAV1 (caveolin 1)
- CBARP (CACN subunit beta associated regulatory protein)
- COMMD1 (copper metabolism domain containing 1)
- FKBP1B (FKBP prolyl isomerase 1B)
- HAMP (hepcidin antimicrobial peptide)
- ISCU (iron-sulfur cluster assembly enzyme)
- KCNE3 (potassium voltage-gated channel subfamily E regulatory subunit 3)
- KCNE5 (potassium voltage-gated channel subfamily E regulatory subunit 5)
- KCNH2 (potassium voltage-gated channel subfamily H member 2)
- MCUB (mitochondrial calcium uniporter dominant negative subunit beta)
- NEDD4 (NEDD4 E3 ubiquitin protein ligase)
- NEDD4L (NEDD4 like E3 ubiquitin protein ligase)
- OSR1 (odd-skipped related transcription factor 1)
- PLN (phospholamban)
- SESTD1 (SEC14 and spectrin domain containing 1)
- SLC30A1 (solute carrier family 30 member 1)
- STK39 (serine/threonine kinase 39)
- UCP2 (uncoupling protein 2)
